Set: Mouse 379 PVM
Species: Mus musculus
Database: Enrichr library Allen Brain Atlas 10x scRNA 2021
Set type: marker genes of a cell type
Resource: https://portal.brain-map.org/

Up-regulated or higher (83):
- Rpl18a (ribosomal protein L18A)
- Actb (actin, beta)
- Abca1 (ATP-binding cassette, sub-family A member 1)
- Clic1 (chloride intracellular channel 1)
- Ehd4 (EH-domain containing 4)
- Tbc1d4 (TBC1 domain family, member 4)
- B2m (beta-2 microglobulin)
- Rrm2b (ribonucleotide reductase M2 B (TP53 inducible))
- H3f3a (H3.3 histone A)
- Ptbp3 (polypyrimidine tract binding protein 3)
- Rbpj (recombination signal binding protein for immunoglobulin kappa J region)
- Dclre1c (DNA cross-link repair 1C)
- Fos (Fos proto-oncogene, AP-1 transcription factor subunit)
- Prcp (prolylcarboxypeptidase (angiotensinase C))
- Ctsb (cathepsin B)
- Rps12-ps3 (ribosomal protein S12, pseudogene 3)
- Atp6v0e (ATPase, H+ transporting, lysosomal V0 subunit E)
- Lgmn (legumain)
- Nfkbiz (nuclear factor of kappa light polypeptide gene enhancer in B cells inhibitor, zeta)
- Rps11 (ribosomal protein S11)
- Eef1d (eukaryotic translation elongation factor 1 delta)
- Gas6 (growth arrest specific 6)
- P2rx7 (purinergic receptor P2X, ligand-gated ion channel, 7)
- Sat1 (spermidine/spermine N1-acetyl transferase 1)
- Serinc3 (serine incorporator 3)
- Wwp1 (WW domain containing E3 ubiquitin protein ligase 1)
- Pfn1 (profilin 1)
- Lamp1 (lysosomal-associated membrane protein 1)
- Paqr3 (progestin and adipoQ receptor family member III)
- Ftl1-ps1 (ferritin light polypeptide 1, pseudogene 1)
- Prdx1 (peroxiredoxin 1)
- Rps9 (ribosomal protein S9)
- Fth1 (ferritin heavy polypeptide 1)
- Rps29 (ribosomal protein S29)
- Vmp1 (vacuole membrane protein 1)
- Tnfrsf11a (tumor necrosis factor receptor superfamily, member 11a, NFKB activator)
- Snx2 (sorting nexin 2)
- Ctsc (cathepsin C)
- H3f3b (H3.3 histone B)
- GM20388
- Ntpcr (nucleoside-triphosphatase, cancer-related)
- Ybx1 (Y box protein 1)
- Npc2 (NPC intracellular cholesterol transporter 2)
- Hnrnpf (heterogeneous nuclear ribonucleoprotein F)
- Asah1 (N-acylsphingosine amidohydrolase 1)
- Lrp6 (low density lipoprotein receptor-related protein 6)
- Serp1 (stress-associated endoplasmic reticulum protein 1)
- Tor1aip1 (torsin A interacting protein 1)
- Hsd17b4 (hydroxysteroid (17-beta) dehydrogenase 4)
- Fau (FAU ubiquitin like and ribosomal protein S30 fusion)
- Rpl32 (ribosomal protein L32)
- Wdr89 (WD repeat domain 89)
- Grn (granulin)
- Jun (Jun proto-oncogene, AP-1 transcription factor subunit)
- Rps27rt (ribosomal protein S27, retrogene)
- Rps14 (ribosomal protein S14)
- Ier2 (immediate early response 2)
- Rpl35a (ribosomal protein L35A)
- Dab2 (disabled 2, mitogen-responsive phosphoprotein)
- Ftl1 (ferritin light polypeptide 1)
- Gng5 (G protein subunit gamma 5)
- Rpl39 (ribosomal protein L39)
- Uba52rt (ubiquitin A-52 residue ribosomal protein fusion product 1, retrotransposed)
- Slc9a9 (solute carrier family 9 (sodium/hydrogen exchanger), member 9)
- Cst3 (cystatin C)
- Tpt1 (tumor protein, translationally-controlled 1)
- Snx5 (sorting nexin 5)
- Rpl41 (ribosomal protein L41)
- Tmsb4x (thymosin, beta 4, X chromosome)
- Gm10073 (predicted pseudogene 10073)
- Clta (clathrin light chain A)
- Ninj1 (ninjurin 1)
- Dse (dermatan sulfate epimerase)
- Itm2b (integral membrane protein 2B)
- Rnasel (ribonuclease L (2', 5'-oligoisoadenylate synthetase-dependent))
- Rplp0 (ribosomal protein lateral stalk subunit P0)
- Rplp1 (ribosomal protein lateral stalk subunit P1)
- Lamp2 (lysosomal-associated membrane protein 2)
- Hexa (hexosaminidase A)
- Rbm39 (RNA binding motif protein 39)
- Gm14820
- Rap1b (RAS related protein 1b)
- Ctsa (cathepsin A)

Down-regulated or lower (420):
2900097C17RIK, AC154200.1, Actg1, Actr2, Actr3, Aff4, Ago3, Aldoa, Anapc11, Ankrd11, Ankrd12, Ankrd17, Anks1b, Anp32a, Ap2b1, Apc, Aplp2, App, Arb2a, Arf1, Arf3, Arf5, Arhgap26, Arih1, Arl6ip1,
Arl8a, Ash1l, Asxl2, Atp1b1, Atp2b1, Atp5f1a, Atp5f1b, Atp5if1, Atp5mc1, Atp5me, Atp5mf, Atp5mg, Atp5mj, Atp5pf, Atp6ap1, Atp6ap2, Atp6v0d1, Atp6v1a, Atp6v1b2, Atp6v1e1, Atp6v1f, Atp8a1, Atrx, Atxn1, Atxn7l3b,
Aurkaip1, Auts2, B4galt6, Bag1, Basp1, BC005537, Bex3, Birc6, Bmyc, Bptf, Braf, Brd4, Brk1, Cab39, Cadm2, Calm3, Calr, Camk1d, Camk2n1, Canx, Cask, Cbx1, Ccni, Cd47, Cdip1,
Cdk14, Celf1, Chd2, Chd9, Chka, Chmp4b, Ckb, Clasp2, Clstn1, Cmip, Cmpk1, Cnbp, Coa3, Copa, Cops9, Cox14, Cox5a, Cox6a1, Cox6b1, Cox6c, Cox7a2, Cox7b, Cox7c, Coxfa4, Crebbp,
Crk, Csde1, Csnk1a1, Cwc15, Ddah1, Ddx3x, Ddx6, Dgkb, Dip2b, Dlg2, Dlgap1, Dnajb14, Dnajb6, Dnajc5, Dnmt3a, Dpysl2, Dynll1, Dynll2, Dynlrb1, Edf1, Eef1g, Eef2, Eif1b, Eif2s2, Eif3a,
Eif3e, Eif4a1, Eif4a2, Eif4g2, Eif4g3, Eif5, Eif5a, Eif5b, Elavl1, Elob, Eloc, Evl, Exoc4, Exoc6b, Fam168b, Fam32a, Fbxl17, Fbxo11, Fgfr2, Fis1, Fkbp1a, Frmd4a, Fus, G3bp2, Gabarapl1,
Gabrb1, Gas7, Glg1, Glp2r, GM26694, Gm9493, Gnaq, Gnas, Gnb1, Gng2, Golgb1, Gpm6a, Gpx4, Grina, Gsk3b, Gtf2i, H2az1, Herc1, Hint1, Hivep2, Hivep3, Hmgb1, Hmgn1, Hnrnpa1, Hnrnpa2b1,
Hnrnpa3, Hnrnpc, Hnrnph1, Hnrnpk, Hnrnpu, Hp1bp3, Hsbp1, Hspa8, Iscu, Itm2c, Itsn2, Kalrn, Kansl1, Kcnip4, Kcnk2, Kif5b, Klc1, Kmt2e, Larp4b, Lcor, Lncpint, Lsamp, Luc7l2, Macf1, Mad1l1,
Map4, Mapk1, Mapkap1, Marchf1, Mat2a, Matr3, Mbd5, Mbnl2, Mcrip1, Meg3, Mettl23, Micos10, Mindy2, Mkln1, Mpc1, Mrfap1, Mrps21, Mrps24, Mrps33, mt-Cytb, mt-Nd1, mt-Nd3, mt-Nd5, Mtch1, Mtpn,
Mycbp2, Myo5a, Myo9a, Nap1l1, Nars1, Nav1, Ncbp2as2, Ncoa2, Ncor1, Ndufa2, Ndufa6, Ndufa7, Ndufb10, Ndufb3, Ndufs6, Ndufv3, Nedd8, Nenf, Nisch, Nkain2, Nktr, Nlrc4, Nrg3, Nrxn3, Nsd1,
Nsd3, Nucks1, Oaz1, Oga, Ogt, Oip5os1, Orc5, Oxct1, Oxr1, Pafah1b1, Paip2, Pam, Pan3, Pcbp2, Pde4b, Pde4d, Pea15a, Pebp1, Pfdn2, Phf21a, Pitpna, Pkig, Plekhj1, Pnisr, Ppp1r9a,
Ppp2r5c, Ppt1, Prkacb, Prkar1a, Prkcb, Prkn, Psme4, Pten, Ptges3, Ptms, Ptpra, Ptprd, Pum2, Pura, Rab10, Rab14, Rab2a, Rab7, Rabep1, Rabgap1l, Ralbp1, Ramac, Rap1gds1, Rapgef2, Raph1,
Rasal2, Rbbp6, Rbm26, Rbx1, Rchy1, Reep5, Rere, Rex1bd, Rheb, Rhog, Ripor2, Rmdn1, Rnf187, Rnf7, Rock2, Rpl22l1, Rpl24, Rpl3, Rpl36al, Rps26, Rps7, Rsbn1l, Rsrp1, Rtf1, Rtn3,
Rtn4, Rtraf, Samtor, Scoc, Sec62, Selenok, Selenot, Selenow, Septin7, Serbp1, Serinc1, Setd5, Slc16a2, Slc25a3, Smdt1, Snap25, Snhg11, Snrnp70, Snu13, Son, Sorcs1, Spag5, Spop, Add1, Srp9,
Srrm1, Srrm2, Srsf11, Srsf3, Srsf7, Ssb, St13, Stag1, Stx12, Stxbp1, Sub1, Sumo1, Sumo2, Swi5, Syngr1, Synj1, Syt1, Tanc2, Taok1, Taok3, Tbca, Tceal9, Tecr, Tgoln1, Timm13,
Timm8b, Tle5, Tm2d1, Tm9sf3, Tma7, Tmcc1, Tmem167, Tmem256, Tnrc6b, Tnrc6c, Tomm7, Top1, Tra2a, Tra2b, Trappc6b, Ttc3, Tuba1b, Tubb5, Txn2, Ube2d2a, Ube2e1, Ube2k, Ube3a, Ubl3, Ubl5,
Uqcr10, Uqcr11, Uqcrh, Uqcrq, Vamp2, Vamp4, Vdac2, Vti1b, Wbp2, Wdr33, Ypel3, Ywhab, Ywhae, Ywhag, Ywhah, Ywhaz, Zbtb7a, Zfp706, Zmynd8, Zwint
